Factor: HBP1 (HMG-box transcription factor 1)
Organism: Homo sapiens
Source: ChIP-Atlas target genes
Method: ChIP-seq peaks within 1 kb of the transcription start site, averaged over public experiments; at most 1,000 genes are listed

Genes ranked by mean peak score (1000):
TOMM40, WDR74, NPAS4, E2F3, XKR7, IQSEC3, NCLN, DNAJB4, CELSR3, HTR5A, IPMK, CISD1, SIRT4, GLRA1, PDSS1, EIPR1, MTRNR2L2, BAHCC1, PIGU, TBCCD1, DNAJB11, CPLX2, POLDIP3, XPO6, MKI67,
L1CAM, EIF4E, LSM5, EPHA10, CDC25A, SCRT1, SST, MTRNR2L8, MAPK8IP2, NME1-NME2, NME1, ACOT7, CDKN2D, TPX2, RAB37, MPHOSPH6, NDUFAB1, FANCD2, CHGB, BARHL1, SNAP25, HEXIM1, C12orf57, VGF, CYB5R4,
TTI2, MRPL27, EME1, NTSR2, CASC3, MCM10, DUSP12, SNRPD1, KDM2B, MMP24, SLCO4A1, CDK5RAP1, HMGB1, PSMD14, LRRC59, MTFR2, LHFPL5, LARS2, TRIP4, STMN3, ZNF668, WASHC2C, NPPB, SHCBP1, NUP214,
SLC7A5, CDC6, SRRM3, INTS7, DTL, RGPD2, RGPD1, MRPL40, HIRA, NHSL1, NDUFAF5, ESF1, INTS2, HBP1, CENPF, ODF2, INTS12, GSTCD, LSM10, YJU2, SLC12A5, SLC39A3, GRM1, DNAJC6, SMAP2,
ID1, EDC3, NDUFS3, KBTBD4, COX8A, STX16, CCNB2, HES3, CCDC92B, ZNF787, KCNK12, TTK, MRPL39, NUP155, PGBD5, PTPRN, FTSJ1, EXO1, FABP6, MRPL44, BOLA3, IPO4, RPS7, CWC25, VPS33A,
POLR2J3, TMEM181, NUDT15, NAGPA, CCNYL1, ADARB1, VWC2L, PLK1, KPNA5, BLM, H4C3, SCRT2, CKAP2L, MYBL2, TRAPPC9, RPTOR, CCDC150, PC, EIF2D, RMI2, PBK, HPCA, UNC80, CHCHD6, CENPW,
PPIH, GTF3C3, ANK1, UBL7, RPL6, PTPN11, NUF2, GOT2, FAM227B, DTWD1, THG1L, AUNIP, SF3A3, COPS7B, THOP1, MRPS31, DDAH2, SGO1, RRP15, ARL6IP1, PRMT5, CLIC1, ZWINT, KCNH6, ZNF165,
MRPS15, SCAMP3, XRCC2, SKA1, KIF15, KIAA1143, SCGN, OGDHL, PDE4C, WDR36, SPATC1L, H4C15, H4C14, RBBP5, SMG8, CHRNB2, SMC6, GEN1, SLC25A28, DDX21, SNRPB2, BMS1, PLEKHM3, OPLAH, COX16,
CCNA2, H4C12, AAR2, ZNFX1, TOP3B, PDE1C, DLGAP5, TRMT1, THADA, DDX1, CCDC28A, CTNNB1, TICRR, TACO1, STAT6, AP3S2, TANK, DTD1, H2BC5, DPP3, MARCHF4, ARFGEF2, ITGB3BP, EFCAB7, RABGGTA,
SSNA1, ANAPC2, IREB2, NOL8, CENPP, VPS35, SUGP2, ARMC6, PAK1IP1, HRH3, DEPDC1, C6orf52, PRCP, DDIAS, GJA10, RTEL1, RUNDC3A, TEFM, SLC35F5, NOP16, HIGD2A, ESCO2, EXOC2, DHDDS, DCP1A,
TMEM242, NUDT1, MRM2, GBA1, TSN, SGO2, ABT1, DNA2, H4C8, GINS1, TRMT61B, MNAT1, PEX3, ADAT2, LONP2, ABCC11, DELE1, CYP4F11, ZAR1L, WTAP, TRUB2, SOD2, HEATR5A, COQ4, BRCA2,
NRSN1, HSP90AB1, ZC3H10, COP1, BIRC5, USPL1, PRDX1, RTF2, MRPL21, IGHMBP2, CETN3, USP30, NUP107, NLE1, DUS2, DDX28, TSR3, STAT3, GNPTG, FANCI, BRCA1, ZSCAN30, SNRPF, VPS4A, TMEM186,
RAD18, PMM2, COMMD1, ZNF688, WSB2, ENTPD6, C2orf69, APOM, H1-2, UTP4, DERPC, CHTF8, VPS25, LAMP1, GINS3, SCFD1, IDH3B, CRNKL1, CFAP61, OPA1, RPL37, AJUBA, RRM2, OLA1, TSPAN10,
NPLOC4, TBL3, SNRPE, STIL, NEURL2, NAT8, CTSA, ACSL6, SSBP1, PSMF1, KCNH4, FEZ2, ATAD5, MTF2, MRPL45, KDM1A, NUS1, ANP32E, EXOSC6, CDC25C, GATB, CPNE9, RELT, RAD54L2, CCAR2,
AURKB, NOL7, NRL, METTL15, KIF18A, DVL2, THAP10, PAXBP1, NCAPG, LRRC49, LENG1, RAD54L, RTTN, DSN1, GTF2H2, RNF166, CTU2, TMEM208, FBXL9P, NDUFS7, H2BC15, H2AC15, CHRM4, TBC1D19, CPPED1,
SPNS1, PRPF40A, SKA3, MRPL57, WASHC2A, SVOP, RRN3, MED23, FOXJ3, CDC20, TM9SF1, SECISBP2L, DUS1L, TIAL1, NDUFAF1, TRIAP1, SAR1B, MYH7B, GSS, UBE2N, DMAP1, TRIM37, LIMK1, GPR137, CCT4,
SRGAP2B, RFC3, NSFL1C, RUMY4, RUMY3, SRSF2, MFSD11, GDAP1, CDC7, POU2F3, PAFAH2, SHQ1, EIF2B3, ZCCHC24, RAD54B, NAT10, CEP43, CCDC59, SGTA, NUP205, TSEN54, PAQR4, FBXW2, CASKIN2, TSC1,
MRM3, GLOD4, GFI1B, IFT56, MYBL1, DOLPP1, ANKHD1-EIF4EBP3, ANKHD1, TIMM9, PPFIA3, KIAA0586, C19orf73, ZFPL1, WFDC3, DNTTIP1, CDCA5, ATG14, WDR48, SRSF3, SCN11A, ZGRF1, XRN2, UBE2T, LARP7, HARS2,
HARS1, G2E3, BRD7, SUPV3L1, PDE12, GGH, SRSF7, FANCM, NDC80, METTL4, TRIM67, BICDL1, NFE2L2, DCAF10, EIF1AD, BANF1, HEMK2, DPY19L4, CENPH, SEZ6, COPS8, CUL7, COMMD9, CEP55, CCN2,
SUPT7L, SLC4A1AP, CIMIP5, VRK1, CRH, NUP35, MSH4, DDX19A, TBP, PSMB1, BUB1B, MRPL10, LRRC46, FASTKD1, TRMT6, MCM8, CCDC88A, BRI3BP, CNIH1, CCDC86, POLD3, MAD2L1, ZNF300, MIS18A, GRM2,
ZNF529, TNFRSF21, MARCHF7, FCHSD2, CFAP20, ATAT1, AP3B2, SLC35A3, SLX9, ZMPSTE24, ZSCAN12, TPH2, RAB5B, NOP9, MITD1, LZTR1, DHRS1, ZNF579, CEP128, METTL3, H4C2, ZNF714, VTA1, SRFBP1, NMBR,
FRA10AC1, DIAPH3, ATXN1L, PRORP, PPP2R3C, PIK3R3, NBPF1, SLC24A1, INTS14, CCNB1, RANBP2, MTERF1, GRIN1, CKMT1B, ZNF451, QTRT1, GID8, DIDO1, ATIC, RSRP1, IRF9, G6PC3, KIF18B, GPN1, CHGA,
CCDC121, PSMG1, CDK12, EDEM2, STX18, TMEM41A, GTF2H2C, ACTL6B, NGDN, CGGBP1, C3orf38, BUB1, ADPGK, UNC13A, TRIP13, TMEM230, KCTD5, BRD9, TIGD1, RNASEH1, EIF4E2, MRPL1, MTRNR2L9, ERAL1, PUS1,
NET1, NEDD9, HEXA, TRAF6, RAG1, KRABD2, TM9SF4, SREK1IP1, PSMA6, CWC27, AQR, ERLEC1, ASB3, SF3B6, PTRHD1, FAM228B, EEF1B2, CENPO, C5orf34, ALG10B, MRPL12, MOB1B, GTF2H4, SRP54, POMZP3,
NDUFA12, NDUFA10, MED24, KPNB1, CCNL1, SLX1B, SLX1A, IPO11, HNRNPA1L2, BOLA2B, BOLA2, OPRM1, ANXA2, AGFG2, TAF11, MMUT, GTF2H3, EIF2B1, CENPQ, UQCC4, ANAPC1, PIGL, EXD2, TUBA1B, TMEM129,
TACC3, PPID, GMCL1, DSTYK, DDX5, RABL2B, CSTF1, AURKA, TRIM44, NUP54, H2AC17, NSUN4, MARCHF8, GLDC, CATSPERG, BNIP1, TTI1, SLC30A6, RPRD1B, WDR11, SCFD2, RPS8, PLK4, PIGF, CRIPT,
LDAH, EDC4, DPF1, DHX9, TOR1AIP1, H4C11, FBXW4, DPP10, CCDC80, EFTUD2, DNAAF19, ATXN2L, SURF6, KNL1, FBXW9, CCDC137, ATXN7L2, TPM3, NR1H3, MTRNR2L10, KCTD9, CDCA2, ACP2, TTC27, AURKAIP1,
TOB2, THOC1, SNRPC, HDDC2, CLVS1, CD46, MAD2L1BP, POFUT4, UTP25, STAT1, MRPS18C, HELQ, ZNF530, NDUFA2, IK, ITPR1, ERCC6L2, TRMT44, TFPT, SEC14L1, PRPF31, ACOX3, ZNF622, SCAMP5, PPP6R3,
NAA20, MXRA7, UFD1, LIN9, CDC45, SYP, CCT8, C17orf75, VCPIP1, PRIM2, PINX1, C8orf44-SGK3, MYLIP, CDC23, YIF1A, TVP23B, HASPIN, PTTG1, WDPCP, RPS26, MDH1, SMG7, DTD2, DBF4B, CABIN1,
AARS2, SYNJ1, SUMF1, RAB5IF, PBLD, LATS1, IMP4, HNRNPH3, VMA22, NPHP1, MMADHC, KIF2C, FITM2, DNM1L, TOMM5, HM13, WDR12, CARF, ALG1, RFC1, MOCS3, KLHL18, KIF9, DPM1, ZWILCH,
TRUB1, RPL4, PARPBP, NUP37, METTL9, MEIS1, KIF3B, EAPP, PPIL4, NOC4L, DNAJC24, DDX51, DCDC1, SYNCRIP, MST1, IKZF3, FAF1, RPL27, MRPS35, KIF20A, BRD8, ZBTB40, WIPI1, SPRING1, RNFT2,
ETV4, SNRPB, POLR2C, MRPL55, MBIP, WDR62, THAP8, POLR3F, KDM8, FEM1C, DZANK1, CENPS-CORT, CENPS, TATDN3, POLQ, NSL1, MRPS18B, C8orf33, ZSWIM1, TTLL4, POLR1H, MFF, HAAO, ZNF461, TMEM126A,
RBL1, THOC3, SRRT, SLC7A6OS, RTN2, PRMT7, KLB, AASDH, SNRPD2, RNGTT, QPCTL, ZBTB17, SNRNP200, SNAPC5, NEMP1, MTHFD1L, KDM5A, CCDC77, RTKN2, LTV1, LARS1, MATCAP2, COQ2, ANLN, SHC1,
SEC24D, SAV1, RWDD1, RANBP6, PPIG, CKS1B, ZNF23, ZCCHC4, MCOLN1, TTC4, NDUFA5, HNRNPH1, COMMD4, CALM2, PALB2, DCTN5, CDIP1, ARID3B, DRD2, ZNF721, UCHL5, RPN2, RO60, RBM12, PIGG,
MROH8, CPNE1, CDIN1, ZNF770, TOX4, RBKS, RAB2B, ID2, HEATR1, DPH1, CRK, CPSF1, BRMS1L, BABAM2, PSMD3, KRR1, DRG2, CFL2, DDIT4, ALG10, ADAR, DDX18, ZSCAN9, HDAC2, THAP5,
NMS, KANSL3, DNAJB9, DNAJB12, CCNC, THOC5, PGS1, PBRM1, NECAP2, H2BC4, H2AC6, GNL3, DCAF11, ZNF195, TMEM248, SF3B5, HUS1, GTF2H2C_2, BDP1, SLC25A3, RBSN, PCID2, MRPS16, GOLIM4, CUL4A,
ZGPAT, SRSF6, SMIM26, PNPT1, ARFRP1, SASS6, NOL10, LEMD2, USP42, TSEN15, SLC25A10, MDC1, RPL38, NCOA3, ZC3HC1, MOB4, CDIPT, ATP5F1E, ZSCAN22, SNAP47, PI4K2A, NXF1, MTIF2, JMJD4, GARS1,
SLC25A51, NUFIP2, METTL2A, IQGAP3, EIF1, MAGOH, IQCH, GTF3C5, BRIX1, AAGAB, TIPIN, PTP4A2, TPR, ROMO1, RECQL, ODR4, NPDC1, NFS1, MRPL3, GOPC, GOLT1B, ZRANB3, STK25, R3HDM1, PPIL1,
HAUS5, H2BC11, H2AC11, C19orf53, C18orf21, TTF2, STAM2, MRPL58, KIFC1, GRIA2, DNAJC2, WASHC5, TAMM41, NSMCE2, NRSN2, MED20, CNEP1R1, CALM1, BYSL, ANKRD40, ZNF425, ZNF398, TINF2, NOL12, FARSB,
RIMOC1, YEATS4, CEP152, RPL5, PHF5A, P2RX6, MRPS14, KMT5A, ISY1-RAB43, ISY1, GPATCH4, ACO2, MARS2, TSLIG3B, ERICH6, CTXN2, SEZ6L2, POLR3E, ASPHD1, ZNF789, XRCC5, PIP4K2B, HECTD1, GEMIN7, DIABLO
